Organism: Homo sapiens
Source: Harmonizome dataset CTD Gene-Chemical Interactions
Set type: chemical
Association: gene-chemical associations by manual literature curation
Measurement: association by literature curation

Genes (9):
BAX BCL2 CASP3 MAPK1 MAPK3 RARB RARG RB1 STS

Gene set: tazarotene
Link: http://ctdbase.org/detail.go?type=chem&acc=C086827
